urticaria
Homo sapiens, Alliance of Genome Resources disease annotations

A skin disease characterized by skin rash notable for pale red, raised and itchy bumps, located in the upper dermis.

Identifier: DOID:1555
Synonyms: Hives; urticarias
Parent terms: is a Immediate Hypersensitivity; is a vascular skin disease
Child terms with annotated genes: Muckle-Wells syndrome (2); physical urticaria (1); familial cold autoinflammatory syndrome (4); familial cold autoinflammatory syndrome 3 (1); Melkersson-Rosenthal syndrome (1)
Evidence codes: IAGP association of genotype and phenotype; IEP expression pattern

Associated genes (15):
- CCR3 (C-C motif chemokine receptor 3): marker, IEP PMID:15721839
- GSTM1 (glutathione S-transferase mu 1): implicated, IAGP PMID:16433794
- NGFR (nerve growth factor receptor): marker, IEP PMID:12653731
- CRP (C-reactive protein): marker, IEP PMID:22348297
- ADRB2 (adrenoceptor beta 2): implicated, IAGP PMID:18159608
- HLA-DRB1 (major histocompatibility complex, class II, DR beta 1): implicated, IAGP PMID:20559009; IAGP PMID:16502481
- BDNF (brain derived neurotrophic factor): marker, IEP PMID:21676041
- CCR5 (C-C motif chemokine receptor 5): implicated, IAGP PMID:23727176
- IL18 (interleukin 18): implicated, IAGP PMID:21692767 | marker, IEP PMID:24490166
- LTC4S (leukotriene C4 synthase): implicated, IAGP PMID:19862937
- PTPN22 (protein tyrosine phosphatase non-receptor type 22): implicated, IAGP PMID:22722472
- SOD2 (superoxide dismutase 2): marker, IEP PMID:12780723
- NLRP3 (NLR family pyrin domain containing 3): implicated, IAGP PMID:11687797
- CCR2 (C-C motif chemokine receptor 2): implicated, IAGP PMID:23727176
- F2 (coagulation factor II, thrombin): marker, IEP PMID:21488867

Further genes annotated to more specific terms (6):
ADGRE2, HLA-A, IL1RN, NLRC4, NLRP12, PLCG2
